Organism: Homo sapiens
Source: Enrichr library PFOCR Pathways 2023
Set type: genes read from a pathway figure of a published paper
Resource: https://pfocr.wikipathways.org/

Genes (25):
EGFR, ELN, FGF2, FOS, FOXO1, FOXO3, IL18, JUN, KDR, MDM2, MMP1, MMP14, MMP1A, MMP2, MMP3, MTOR, PIK3CA, TGFB1, TIMP1, TIMP2, TIMP3, TIMP4, TP53, VEGFA, VEGFC

Gene set: PMC6209826 F10
Study: PMC6209826
